developmental and epileptic encephalopathy 95
Mus musculus, Alliance of Genome Resources disease annotations

A developmental and epileptic encephalopathy characterized by severely impaired global development, hypotonia, weakness, ataxia, coarse facial features, and intractable seizures that has material basis in homozygous or compound heterozygous mutation in the PIGS gene on chromosome 17q11.

Identifier: DOID:0070382
Synonyms: DEE95; early infantile epileptic encephalopathy 95; glycosylphosphatidylinositol biosynthesis defect 18; GPIBD18; GPI biosynthesis defect-18; PIGS-RELATED CONDITION
Parent terms: is a autosomal recessive disease; is a developmental and epileptic encephalopathy; is a Glycosylphosphatidylinositol Deficiency
Evidence codes: IEA electronic annotation

Associated genes (1):
- Pigs (phosphatidylinositol glycan anchor biosynthesis, class S): implicated via orthology, IEA based on PIGS (Hsa)
